GO term: negative regulation of JNK cascade
Species: Xenopus laevis
Database: Gene Ontology annotations
Description: Any process that stops, prevents, or reduces the frequency, rate or extent of signal transduction mediated by the JNK cascade.
Identifier: GO:0046329
Synonyms: down regulation of JNK cascade; down-regulation of JNK cascade; downregulation of JNK cascade
Parent terms: is a negative regulation of MAPK cascade; is a regulation of JNK cascade
Regulates: negatively regulates JNK cascade
Aspect: biological process
Evidence codes: IDA direct assay; IEA electronic annotation; ISS sequence or structural similarity

Genes annotated directly (5):
- dact1.L (dishevelled-binding antagonist of beta-catenin 1 L homeolog): acts upstream of or within, IDA PMID:11970895
- dusp10.L (dual specificity phosphatase 10, gene 1 L homeolog): acts upstream of or within, IEA
- dusp10.S (dual specificity phosphatase 10, gene 1 S homeolog): acts upstream of or within, IEA
- aida.L (axin interactor, dorsalization associated L homeolog): acts upstream of or within, ISS; IEA
- aida.S (axin interactor, dorsalization associated S homeolog): acts upstream of or within, ISS; IEA
